Organism: Mus musculus
Source: TransmiR v3, ChIP-seq

Level 1: binding at a predicted promoter (2):
- mmu-mir-101c
- mmu-mir-6236

Level 2: binding at a promoter supported by high-throughput data (3):
mmu-mir-6970, mmu-mir-6971, mmu-mir-7090

Transcription factor: Chaf1b (chromatin assembly factor 1, subunit B)
